# 1-phosphatidylinositol 4-kinase activator activity

Organism: Aspergillus nidulans FGSC A4
Source: Gene Ontology annotations
Aspect: molecular function
Evidence codes: IEA electronic annotation

Binds to and increases the activity of 1-phosphatidylinositol 4-kinase.

Genes annotated directly (1):
- ANIA_05341 (frequenin): enables, IEA

Identifier: GO:0098744
Parent terms: is a kinase activator activity
